Microcephaly, Short Stature, and Impaired Glucose Metabolism 1
Homo sapiens, Rat Genome Database disease ontology annotations

Identifier: DOID:9006685
Synonyms: MSSGM1; TRMT10A-RELATED CONDITION
Parent terms: is a Microcephaly, Short Stature, and Impaired Glucose Metabolism
Evidence codes: IAGP association of genotype and phenotype

Genes annotated directly (1):
- TRMT10A (tRNA methyltransferase 10A): IAGP from OMIM; IAGP from ClinVar PMID:24204302; IAGP from ClinVar PMID:25053765; 2 more
